# glutathione metabolic process

Organism: Candida tropicalis MYA-3404
Source: Gene Ontology annotations
Aspect: biological process
Evidence codes: IEA electronic annotation

The chemical reactions and pathways involving glutathione, the tripeptide glutamylcysteinylglycine, which acts as a coenzyme for some enzymes and as an antioxidant in the protection of sulfhydryl groups in enzymes and other proteins; it has a specific role in the reduction of hydrogen peroxide (H2O2) and oxidized ascorbate, and it participates in the gamma-glutamyl cycle.

Genes annotated directly (3):
- CIS2 (gamma-glutamyltransferase): acts upstream of or within, IEA
- ECM38 (Ecm38p): acts upstream of or within, IEA
- GLR1 (glutathione-disulfide reductase): acts upstream of or within, IEA

Further genes annotated to more specific terms (4):
DUG3, GCS1, GLO2, GSH2

Identifier: GO:0006749
Synonyms: glutathione metabolism
Parent terms: is a modified amino acid metabolic process; is a sulfur compound metabolic process
Child terms with annotated genes: glutathione biosynthetic process (3); glutathione catabolic process (1)
